Organism: Homo sapiens
Source: Enrichr library Rare Diseases AutoRIF Gene Lists
Set type: genes associated with a disease
Resource: https://amp.pharm.mssm.edu/geneshot/

Genes (26):
ABCB1, ABCB4, ABCG2, AIP, BCRP1, C3, CD34, CHAD, COIL, CPO, CPOX, FECH, GAPDH, HFE, HMBS, HMOX1, ITCH, KIN, LPO, MAF, MAFK, MGMT, PPOX, PRKN, SHH,
UROD

Gene set: Hepatoerythropoietic porphyria
